# NCIH2122 LUNG

Organism: Homo sapiens
Source: Enrichr library Cancer Cell Line Encyclopedia
Set type: genes highly expressed in a cancer cell line relative to other lines
Resource: https://portals.broadinstitute.org/ccle/home

Genes (106):
ABCC2 ADAM21 ADAM28 AGFG1 ALDH3A1 ANP32CP ANXA10 ATP11A ATP2C2 BPIFA2 C1orf122 CARD14 CASP9 CATSPERB CCDC169 CD36 COA6 COX6B2 CPLX2 CPS1 CPS1-IT1 CYP4F11 CYP4F2 CYSRT1 DHRS9
DMBT1 EML2 ENTPD3 ETNPPL FA2H FAM81A FBXL13 FSTL4 FZD10 FZD10-AS1 GDPD3 GPR135 GPR35 HAL HKDC1 HYAL1 IGFL1 IL1A IL27 INSL4 INSYN2A KIAA0319 KRT81 LINC00473 LINC00589
LOC100128511 LOC100292680 LOC100505664 LOC100506914 MAFK MFF MSMB MUC13 MUC5AC MXD1 NAA20 NAMPT NECTIN4 NMB NMRAL2P NRG4 NUDT17 PDE3A PDE4D PGD PLAC4 POLM PPBP PPP2R2C RAET1E
RORC RPH3AL RSPO3 S100A9 SERPINB9P1 SH2D1B SLC26A9 SLC6A14 SLC7A2 SMIM12 SMIM43 SMOC1 SMOX SPRR3 STEAP4 TCN1 TDP2 TFF1 TLR6 TMEM35B TMEM92 TMPRSS11D TMPRSS11E TNFRSF10C TNFSF11
TNIP3 TREM1 TREML3P TRIM40 TSACC YRDC
